# transmembrane signaling receptor activity

Organism: Sus scrofa
Source: Gene Ontology annotations
Aspect: molecular function
Further genes annotated only to more specific terms: 2035
Evidence codes: IBA biological aspect of ancestor; IEA electronic annotation

Combining with an extracellular or intracellular signal and transmitting the signal from one side of the membrane to the other to initiate a change in cell activity or state as part of signal transduction.

Genes annotated directly (5):
- CD79A (CD79a molecule): contributes to, IBA | enables, IEA
- CD79B (CD79b molecule): contributes to, IBA | enables, IEA
- TLR2 (toll like receptor 2): contributes to, IEA | enables, IEA
- TLR6 (toll like receptor 6): contributes to, IEA | enables, IEA
- TMIGD2 (transmembrane and immunoglobulin domain containing 2): contributes to, IBA

Genes annotated directly: enables, IEA (146):
RYK, GLRA3, ADGRL4, GABRA2, CHRNA5, ADGRL2, FZD5, GABRB2, GLRA2, PTH2R, LOC110259331, GABRA6, ADGRV1, TGFBR3, FAS, PLXNB2, IL21R, CD27, ADGRD2, GABRG1, GABRP, LOC100522787, FZD6, CELSR2, LOC100525376,
TNFRSF11A, CALCR, A0A287A3M1, SCTR, CRHR2, GABRA3, ADGRE5, SMO, ITGAL, FZD7, ZACN, CD72, CHRNA3, CHRND, ADGRG6, ERBB2, BMPR1B, FZD8, ADGRF4, LOC100518417, LOC100156142, CHRNA6, ADCYAP1R1, TLR10, GIPR,
FZD2, GCGR, ERBB3, CHRNG, LRP8, TNFRSF8, GABRB3, ADGRG5, CHRNB1, CHRNA2, LGR4, CELSR3, CHRNA4, GABRA4, ADGRG3, CHRNB2, VIPR2, ME3, ADGRF1, GPR157, FZD3, GLRB, FCER1G, ADGRG2, ADGRL1,
GABRA5, PTH1R, PDCD1, VIPR1, GLP2R, GABRB1, PLXNA2, HTR3C, CHADL, SEMA4D, EPOR, GABRA1, GHRHR, TLR1, ADGRB1, ADGRD1, GABRR1, TLR3, FZD1, CDC25C, FZD9, TLR5, FZD10, HTR3A, LOC100512810,
A0A8W4FM26, CHRNB3, GABRD, GABRE, CD247, EPHB3, CELSR1, SPN, ADGRF5, CRHR1, HTR3B, ADGRB3, ADGRF3, GLP1R, ADGRE4, THBD, ADGRB2, CHRNA10, ADGRA3, ADGRE1, ADGRA2, FLT3, GABRR2, ADGRL3, ADGRA1,
TLR4, CHRNA7, GABRQ, GABRG2, NOTCH1, CD28, GPR158, CALCRL, ITGB2, GABRR3, LOC100516420, CHRNA1, IL27RA, ADGRG1, ADGRG7, ADGRE3, GLRA1, GABRG3, CHRNA9, LOC100516957, TREM1

Genes annotated directly: enables, IBA (45):
A0A286ZYG6 A0A287A4G3 A0A287B5J1 A0A5G2QJW8 A0A8W4FF84 A1BG ANTXRL CD300A CD300C CD300H CD300LB CD300LG CD44 FCAMR FCAR FCER2 FCRL5 FCRL6 FCRLA FCRLB KREMEN1 KREMEN2 LMBR1 LMBR1L LOC100152824
LOC100158069 LOC100514951 LOC100515837 LOC100515852 LOC100523789 LOC106507518 LOC106507519 LOC110255267 LY75 MILR1 MRC2 NECAP1 NRXN1 NRXN3 PECAM1 PILRA PLA2R1 TNFRSF19 TREML1 VSTM1

Genes annotated directly: enables, IEA; IBA (4):
- NFAM1 (NFAT activating protein with ITAM motif 1)
- CD3E (CD3 epsilon subunit of T-cell receptor complex)
- CD3D (CD3 delta subunit of T-cell receptor complex)
- CD3G (CD3 gamma subunit of T-cell receptor complex)

Genes annotated directly: enables, IBA; IEA (9):
- CD69 (CD69 molecule)
- LOC100519314 (killer cell lectin-like receptor subfamily E member 1)
- MRC1 (mannose receptor C-type 1)
- LAG3 (lymphocyte activating 3)
- HAVCR2 (hepatitis A virus cellular receptor 2)
- CLEC1B (C-type lectin domain family 1 member B)
- TREM2 (triggering receptor expressed on myeloid cells 2)
- EDAR (ectodysplasin A receptor)
- LYVE1 (lymphatic vessel endothelial hyaluronan receptor 1)

Identifier: GO:0004888
Synonyms: transmembrane signalling receptor activity
Parent terms: is a signaling receptor activity
Child terms with annotated genes: opsonin receptor activity (3); complement receptor activity (5); cytokine receptor activity (94); G protein-coupled receptor activity (1868); olfactory receptor activity (1447); osmosensor activity (5); death receptor activity (10); netrin receptor activity (5); axon guidance receptor activity (9); glutamate receptor activity (24); hedgehog receptor activity (3); sulfonylurea receptor activity (2); taste receptor activity (18); acetylcholine receptor activity (16); nucleotide receptor activity (20); latrotoxin receptor activity (1); GABA receptor activity (23); semaphorin receptor activity (13); transmembrane receptor protein phosphatase activity (4); transmembrane receptor protein kinase activity (73); immunoglobulin receptor activity (5); MHC class I receptor activity (20); MHC class Ib receptor activity (2); MHC class II receptor activity (3); apolipoprotein A-I receptor activity (2); collagen receptor activity (5); neuregulin receptor activity (3); Wnt receptor activity (14); serotonin receptor activity (5); mechanoreceptor activity (1)
